Cochlear nuclei
Mus musculus, Enrichr library Allen Brain Atlas

Set type: genes expressed above or below the brain average in a brain structure
Resource: http://www.brain-map.org/

Up-regulated or higher (301):
Fbxo40, Foxd4, TTC30A, Il6, Slc22a14, Col4a4, Dnajc19, C15ORF43, Otx2, Cd48, Cass4, Stk17b, Tlx1, Notch2, Slc39a12, Gnat3, Mapk15, Sdr9c7, Serpinh1, Rpusd4, Or51s1, Aqp5, Hemk1, Acadsb, KIAA1614,
Wfdc2, Id1, Etv2, Hand1, Gata3, Tas2r139, Adgrg3, Jpt2, Rilp, Mpp7, Kcnk7, Mcoln3, C3ORF18, Ackr5, Hpdl, Cox4i2, Kank2, Ndp, F9, Morc4, Dctd, Saxo2, Taf5, Prr15, Atp4a,
Cxcr5, Nat2, Fzd9, Mageb1, ZNF658, Pomc, DAZ2, Or51b6, Armc2, Ifne, Sostdc1, Prpf4, Matn3, Elmo3, Bub1, Lrat, Tfpi2, Synrg, Folr1, Eif2a, Gng5, Ube2d2a, Kcnj13, Ace, Ubxn10,
Smc1b, Arhgef19, Adam2, Ccdc63, Creb5, Fbxl21, Adgrg4, Pgpep1, Ino80c, Asb11, Wdsub1, Fbln5, Zfp488, Col9a3, Trpm3, Xkr8, Nedd1, SLCO1A2, Lvrn, Cryba2, Clec4n, C17ORF97, Cldn1, CST9L, Fmo5,
Fbn1, Eef1akmt2, Pik3c2a, C8ORF82, Dqx1, Mgp, Lrrc1, Tead1, ZNF175, Ube2t, Phpt1, Ddx60, Pou2f3, Slc25a31, Tmem232, Nudt7, Tmem95, Ms4a3, Fbxw10, Nfya, S100a8, Pole2, Mafb, Mthfd1l, Rtel1,
Unc13d, Ncr1, Cd74, TP53BP2, Hp, Trpv4, Itih2, Bpifc, Cysltr1, Hoxc5, Gng13, Lgals3, Otop2, Tcn2, Ooep, Dcaf4, Tdrd9, Cdh15, Spatc1, C8b, Tssk3, Wdr55, Slc16a9, Mgmt, C5ar1,
Tmcc3, Lrrc8a, Slc24a5, C2ORF40, Antxrl, Serpinb9, Ccl20, Mrpl1, Adamtsl5, Steap4, Mr1, Unc5cl, Wdr86, Cfap263, Card9, Edar, Srebf1, Elf2, LOC81691, Ccdc157, Abca4, Renbp, Adgrf2, Hoxd8, Alpl,
Acot12, Slc4a5, Gprc5c, Prap1, Fmn1, Gldn, CYP4F12, Cldn2, Esm1, Ngfr, Cdc37, Tax1bp3, Fkbp7, Guca2a, Lpp, Lif, Slc22a4, Glud1, C11ORF63, Slc2a10, Anxa9, C12ORF71, Fam161a, Syce3, Pbxip1,
Fignl1, Marchf3, Tmem154, Zcchc4, Naalad2, Col8a2, Sod3, Slc2a5, Unc119b, Fzd4, Fam180a, Ccdc85a, Pggt1b, Svep1, Emx2, Phox2b, Emp1, Pcolce, Ephx1, ACSM2A, Mapk1ip1l, Kcnq4, Mex3a, Cdh17, Lrp10,
Nemp1, Or52d1, Odad4, Chd7, Nid2, Nrtn, Adcy7, Rbp1, Atad2b, Acaa2, Cep70, Nbr1, Inhbb, Sypl1, Ildr1, Pygm, Nell1, Fam234a, Lpxn, Il1a, Lcp1, Cdh3, Nrm, Stil, Gpr119,
Ezr, Tssc4, Suv39h2, Cfap65, S1pr3, C10ORF76, Sspo, F5, Ca7, F13a1, Aga, Gosr1, Gckr, Actr6, Kcne2, C6ORF165, Tek, Gsx1, Sema3b, Hpgd, Unc13c, Adgrf3, Foxd1, Ccdc117, Hmgcs2,
Gja8, Grin2c, Crisp2, Igf2bp2, C1ORF115, Slain2, Arhgef12, Ercc6l, Nol10, ZNF267, Gnpnat1, Sprr3, Fancm, Steap1, Slmap, Ptger4, Dipk1c, Ldaf1, Ccdc54, Stk24, Chrna9, Ctnna1, Scnn1b, Ankrd60, Sox6,
Fbxw8

Down-regulated or lower (300):
Pnrc1, Mboat7, Bmf, Zfp628, Zcchc12, Flot2, Cdh8, Tll2, Dcaf7, Arnt2, Scn2b, Pacs1, Vstm2b, Nub1, Fam120c, Vapa, Urm1, Nsfl1c, Grik5, Faf2, Lhfpl4, Fga, Prkce, Fbxw11, Ppp1r1a,
Fbxo25, Ssr2, Shc3, Mrpl50, Zdbf2, Creg2, Shisa9, Pitx1, Ptpro, B3GNT1, Smarca1, Nxph1, Lmod3, Xpnpep1, ZNF483, Kidins220, Pcdhga11, C6ORF62, Phka1, Tmem201, Tro, Mttp, Dhx9, Il1rapl1, Spock3,
Adcyap1r1, Becn1, Ncoa5, L3mbtl1, Dbndd2, Ids, Set, Zfp512b, Pdpk1, Sub1, Prop1, Rab3gap1, Gnao1, Ctns, Usp11, Dpysl5, Srek1, Hdgfl3, Lbx1, Zmym2, Golga5, Dmwd, Usp29, Plp2, Htatip2,
Atg9b, Casd1, Cul4b, Timcc, Pamr1, Ptprs, Msl1, Rab2a, Pcdh19, Nrxn1, Srsf3, Nlgn1, Myef2, Bhlhb9, Ube2k, Nudcd1, S100pbp, Fxyd6, Slc7a4, Rpl17, Cbln2, Wdr6, Prkar1b, Rnpep, Map2k1,
Ephb6, Pja2, Tafa5, Umps, Srebf2, Fam53c, Npdc1, Actr2, Sh3glb2, Cspg5, Dohh, Atp2b4, Klhl14, Hap1, P4htm, Snrpa1, Gng2, Wac, Timp2, Zeb1, Mecp2, Tub, Prrc2b, Atp8a1, Actr8,
Ttyh3, Dynll1, Grm7, Strn4, Sgsm2, Ralyl, Helt, Farsb, Kcnn3, C19ORF68, Rasgrf2, Fam50a, Cd200, Arl10, Atxn10, Lyrm4, Sppl3, Tet2, Olfm2, Fubp3, L1cam, Trub2, LOC728392, Fam117b, Rtl1,
ZNF3, Dpp10, Cacna2d1, Garnl3, Med12l, Chuk, Tmeff2, Zmym5, Cdk4, Lrrc4b, Ddx39b, Fscn1, Yju2, Sox12, Cnnm1, Morf4l2, Kpnb1, Sez6l, Pabpn1, Pafah1b1, Grin3a, Akap11, Arl16, Scn3b, Pias2,
Pnoc, Ankrd39, Oprl1, Usp27x, Sema4f, Ly6h, Susd2, Zfr2, C19ORF66, Cdh10, Abi2, Cpne6, Tmem179, Pdlim7, Rasgef1a, Pld3, Jpt1, Mospd3, Fyb1, Mapk11, Prkacb, Zfyve16, Astn1, Ttc7, Ipo9,
Nfrkb, Slc8a1, Ptp4a1, Nlgn3, Cacna1b, Rbm4, Agl, Bbs4, Spats2l, Csmd3, Gtpbp4, Upf3a, Cep170, Ssbp4, Rps6ka4, Dusp11, Tfe3, Anapc5, Cacna1e, Vgf, Kif24, Rhov, Ylpm1, Pcdh11x, Chfr,
Lin28b, C11ORF73, Fbxl2, Dbr1, Crhbp, Mapt, Txndc17, Adam15, Grid1, Dyrk1b, Pam, Trp53bp1, Lrrc7, Slc9a6, Chd5, Nipal3, Brd1, Ppp1cb, Herc1, Ascl1, Hpcal4, Slf2, Celf4, Zmiz2, Dusp7,
Phlpp2, Wrnip1, Grip1, Man1b1, Ube2q2, Sdf4, Begain, Hnrnpab, Atp6ap1, Fbxo10, Grb2, Gpm6a, St8sia3, Ptpn5, Rbbp9, Cdh13, Ate1, Slc24a3, Trerf1, Gap43, Commd10, Tmem50a, Cnpy3, Safb, Spred3,
Cr1l, Aatf, Mbd6, Oscp1, Nsf, Arvcf, Golm2, Unc13a, B4galnt2, Hdgfl2, Lta4h, Dguok, Sim2, Stard4, Psd, Aff4, Erp44, Donson, Ogfod1, Nudt11, Ica1l, Fat3, Gps1, E2f3, Zcchc18
